# Norovirus Hu/GII.4/GZ2010-L87/Guangzhou/CHN/2011 major viral capsid protein (gene: VP1)

Organism: Homo sapiens
Source: Enrichr library Virus-Host PPI P-HIPSTer 2020
Set type: human proteins that interact, or are predicted to interact, with a virus or viral protein
Resource: http://phipster.org/

Genes (54):
AP2A1, APP, ARHGEF4, ATM, B2M, BAG3, BRCA1, CD8A, CDK2, CSNK2A1, CTNNB1, EGFR, EP300, ERBB2, ERBB3, EZR, FLNA, FN1, GRB2, GRK2, HLA-A, IGSF8, ITGA4, KIR3DS1, LGALS1,
LILRB1, LILRB2, MSN, NFKB1, NPM1, PIK3R1, PSMB6, RELA, SFN, SQSTM1, SRC, STAT1, STAT3, SUMO1, SUMO2, TARS1, TERF1, TERF2, THBS1, TRIM21, UBC, UBD, VCAM1, YWHAB, YWHAE,
YWHAG, YWHAH, YWHAQ, YWHAZ
